abnormal actin cytoskeleton
Xenopus laevis, Xenbase phenotype annotations

Abnormality of actin cytoskeleton.

Identifier: XPO:0131667
Synonyms: abnormality of actin cytoskeleton

Genes whose perturbation gives this phenotype (2):
- myh10.L (myosin, heavy chain 10, non-muscle L homeolog): morpholino injection PMID:22406140
- myh10.S (myosin, heavy chain 10, non-muscle S homeolog): morpholino injection PMID:22406140
